Organism: Homo sapiens
Source: miEAA, GO Annotations indirect mature

microRNAs (159):
hsa-let-7e-5p, hsa-miR-101-5p, hsa-miR-124-3p, hsa-miR-1247-3p, hsa-miR-1264, hsa-miR-1273h-5p, hsa-miR-128-3p, hsa-miR-1285-3p, hsa-miR-1285-5p, hsa-miR-1297, hsa-miR-145-5p, hsa-miR-148b-3p, hsa-miR-149-3p, hsa-miR-181a-5p, hsa-miR-1827, hsa-miR-183-3p, hsa-miR-1908-5p, hsa-miR-1910-3p, hsa-miR-196a-3p, hsa-miR-203a-3p, hsa-miR-208a-5p, hsa-miR-208b-5p, hsa-miR-20b-3p, hsa-miR-2114-5p, hsa-miR-219b-3p,
hsa-miR-24-3p, hsa-miR-2682-5p, hsa-miR-26a-5p, hsa-miR-26b-5p, hsa-miR-302f, hsa-miR-30b-3p, hsa-miR-30c-1-3p, hsa-miR-30c-2-3p, hsa-miR-3121-5p, hsa-miR-3122, hsa-miR-3187-5p, hsa-miR-3188, hsa-miR-320a-3p, hsa-miR-320b, hsa-miR-320c, hsa-miR-320d, hsa-miR-335-5p, hsa-miR-34b-5p, hsa-miR-3606-3p, hsa-miR-3612, hsa-miR-3613-3p, hsa-miR-3614-5p, hsa-miR-3622a-3p, hsa-miR-3622b-3p, hsa-miR-3664-3p,
hsa-miR-3689a-3p, hsa-miR-3689b-3p, hsa-miR-3689c, hsa-miR-3689d, hsa-miR-3691-5p, hsa-miR-371a-5p, hsa-miR-371b-5p, hsa-miR-372-5p, hsa-miR-373-5p, hsa-miR-376b-5p, hsa-miR-376c-5p, hsa-miR-383-3p, hsa-miR-3913-5p, hsa-miR-4277, hsa-miR-4284, hsa-miR-4293, hsa-miR-4318, hsa-miR-4326, hsa-miR-4327, hsa-miR-4329, hsa-miR-4423-3p, hsa-miR-4429, hsa-miR-4433a-3p, hsa-miR-4452, hsa-miR-4465,
hsa-miR-4474-3p, hsa-miR-449c-5p, hsa-miR-450a-1-3p, hsa-miR-4524a-3p, hsa-miR-4537, hsa-miR-455-3p, hsa-miR-4635, hsa-miR-4666a-5p, hsa-miR-4695-3p, hsa-miR-4695-5p, hsa-miR-4712-5p, hsa-miR-4728-5p, hsa-miR-4738-3p, hsa-miR-4752, hsa-miR-4756-3p, hsa-miR-4767, hsa-miR-4768-3p, hsa-miR-4790-3p, hsa-miR-510-5p, hsa-miR-512-5p, hsa-miR-513a-3p, hsa-miR-513c-3p, hsa-miR-5189-5p, hsa-miR-5195-3p, hsa-miR-526b-5p,
hsa-miR-548a-3p, hsa-miR-548ao-5p, hsa-miR-548ar-3p, hsa-miR-548ax, hsa-miR-548az-3p, hsa-miR-548e-3p, hsa-miR-548f-3p, hsa-miR-548g-3p, hsa-miR-5582-3p, hsa-miR-5588-3p, hsa-miR-5690, hsa-miR-5692a, hsa-miR-5697, hsa-miR-5701, hsa-miR-584-3p, hsa-miR-6079, hsa-miR-612, hsa-miR-6134, hsa-miR-616-5p, hsa-miR-624-3p, hsa-miR-6499-3p, hsa-miR-6499-5p, hsa-miR-650, hsa-miR-6500-3p, hsa-miR-6511a-5p,
hsa-miR-6512-3p, hsa-miR-6512-5p, hsa-miR-6513-5p, hsa-miR-6516-5p, hsa-miR-661, hsa-miR-663a, hsa-miR-6720-3p, hsa-miR-6720-5p, hsa-miR-6779-5p, hsa-miR-6780a-5p, hsa-miR-6785-5p, hsa-miR-6787-5p, hsa-miR-6788-5p, hsa-miR-6799-5p, hsa-miR-6802-5p, hsa-miR-6808-5p, hsa-miR-6815-5p, hsa-miR-6830-5p, hsa-miR-6833-5p, hsa-miR-6851-5p, hsa-miR-6854-5p, hsa-miR-6860, hsa-miR-6865-5p, hsa-miR-6883-5p, hsa-miR-6893-5p,
hsa-miR-7106-5p, hsa-miR-770-5p, hsa-miR-7977, hsa-miR-8056, hsa-miR-887-5p, hsa-miR-9-3p, hsa-miR-93-5p, hsa-miR-939-3p, hsa-miR-940

microRNA set: negative regulation of transcription initiation by RNA polymerase II (GO:0060633)
